Organism: Homo sapiens
Source: TISSUES (Jensen lab), knowledge channel; confidence from 1 to 5
Aspect: BrendaTissueOBO

Genes annotated directly: confidence 4, UniProtKB-RC (508):
ABI1, ABLIM1, ABLIM3, ACBD3, ACLY, ACSS2, ACTB, ACTG1, ACTN1, ADAM10, ADCY6, ADD1, ADD3, ADRA2A, AGFG1, AHSG, ALAD, ALB, ALDOA, AMPD2, ANK1, ANKIB1, ANKRD12, ANKS1A, ANXA3,
AP1M1, AP3B1, AP3D1, APOA1, APP, APRT, ARHGAP1, ARHGAP35, ARHGAP6, ARHGEF12, ARHGEF2, ARL6IP5, ARPC1B, ARPC2, ARPC3, ARPC4, ARPC4-TTLL3, ARPC5, ASAH1, ASAP1, ASAP2, ATL1, ATP2A3, ATP5PO, ATP8A1,
B5MC82_HUMAN, BCR, BNIP2, BOLA2, BOLA2B, BTK, C3, C9, CALU, CAMK1, CANX, CAP1, CAPN2, CAPZA2, CAPZB, CARD9, CARHSP1, CASS4, CAT, CAVIN2, CCDC22, CCDC6, CCNY, CCT2, CCT4,
CCT6A, CD109, CD151, CD226, CD2AP, CD36, CD63, CD68, CD9, CDC42EP1, CDKN2D, CDS2, CERS2, CFL1, CGN, CHMP2A, CLASP1, CLIC4, CLPTM1, CLTC, CLU, CMTM6, CNN2, COASY, COG3,
COG5, COPB2, COPS3, COTL1, CSNK2A1, CTIF, CTPS1, CTSA, CTSD, CTTN, CXCL5, CYB5R1, DAD1, DBI, DBN1, DBNL, DCTN2, DCXR, DDX18, DIAPH1, DMTN, DNAJC5, DNM1, DNM1L, DOCK10,
DOK1, DOK3, DSTN, DTD1, DYNLRB1, EBAG9, ECD, ECE1, ECH1, EEF1G, EHD1, EHD3, EIF2B5, EIF2S3, EIF3D, EIF4EBP1, EIF4ENIF1, EIF4G1, EIF4G2, EIF4G3, EIF5B, EMD, EMILIN1, EPPK1, EPS15,
ERBIN, ERO1B, ERP44, ESYT1, ETF1, EXOC1, F11R, F5, FAAH, FARSA, FBXL20, FCER1G, FERMT3, FGA, FGB, FGD3, FGG, FHL1, FHOD1, FKBP1A, FLII, FLNA, FLNC, FRMD4B, FYB1,
FYN, G6PD, GAPDH, GAS2L1, GATB, GBF1, GIT1, GLB1, GLDC, GMIP, GNG5, GP1BA, GP1BB, GP5, GP9, GPD2, GRAP2, GRK2, GSN, GSTP1, HADHB, HBA1, HBA2, HDGF, HINT1,
HLA-A, HPS4, HPSE, HSP90AA1, HSP90AB1, HSP90B1, HSPB1, HSPD1, HSPE1, HTR2A, HTT, HUWE1, HYOU1, IFI35, IFT81, IL6ST, IPO7, IQGAP2, IRS2, ISL1, ITGA2, ITGA6, ITGB3, ITPKB, IVD,
JPT1, KALRN, KCTD7, KIF13B, KRT1, KRT12, KSR1, LASP1, LAT, LCP2, LGALS1, LIMA1, LIMS1, LMAN1, LPIN2, LRMDA, LSM14A, LTBP1, LYN, LYPLAL1, MAGED2, MANF, MAP1B, MAP2K2, MAP3K2,
MAP3K5, MAP3K7, MAP4, MAPK1, MAPK13, MAPK14, MAPRE2, MARK2, MATK, MAVS, ME2, MICALL2, MIF, MINK1, MLC1, MMRN1, MOB1A, MSN, MTDH, MTHFD1, MTSS1, MYCBP, MYH9, MYLK, MYO18A,
MYO18B, MYO9B, NAGK, NAPA, NCAPG, NCK1, NCK2, NCKIPSD, NDUFA11, NEK2, NHERF1, NOS3, NPHS1, NPLOC4, NRBP1, NSFL1C, OSBP, OSBPL3, OSTF1, P2RX1, P2RY1, P4HB, PAK2, PCDHA2, PCDHB16,
PDAP1, PDCD10, PDCD5, PDE3A, PDE4D, PDHA1, PDIA3, PDLIM1, PDLIM5, PDLIM7, PEAR1, PELO, PFKL, PGM2, PGRMC1, PKM, PLA2G4A, PLA2G4C, PLOD2, PNP, PPA2, PPBP, PPIA, PPID, PPME1,
PPP1CA, PPP1CB, PPP1R12A, PPP1R14A, PPP1R2, PRDX6, PRG4, PRKAA1, PRKAB1, PRKAR1A, PRKAR2A, PRKCA, PRKCB, PRKCD, PRKCSH, PRMT5, PRR4, PSEN1, PSMC2, PSMD11, PSMD12, PSMD5, PTDSS2, PTGES3, PTGS1,
PTK2B, PTPN12, PTPN7, PYGB, RAB11A, RAB14, RAB1A, RAB27B, RAB31, RAB32, RAB37, RAB3GAP2, RAB6A, RABEP1, RABGEF1, RALA, RALBP1, RAN, RAP1A, RAP1B, RAP2B, RAPGEF2, RARS1, RASA3, RCHY1,
REPS1, RETREG2, RGS18, RHOA, RPN2, RPS14, RSU1, RTN1, RUVBL2, S100A4, S100A6, SAMHD1, SBDS, SCAMP2, SCARF1, SCFD1, SCRN1, SEC13, SELP, SEMA4D, SEPTIN11, SEPTIN2, SEPTIN5, SEPTIN6, SERPINA1,
SERPINB1, SERPINC1, SH3GL1, SHANK3, SHC2, SLA, SLC18A2, SLC6A4, SLC9A1, SMS, SNAP23, SNTB1, SNX17, SNX3, SORD, SORT1, SPN, SPTB, SPTBN1, SRC, SRGAP3, SRP68, STARD3NL, STIM1, STK10,
STK39, STX7, STXBP5, SUGT1, SULT1A3, SULT1A4, SUSD1, SVIL, SYAP1, SYK, SYNRG, SYTL4, TAGLN2, TAOK1, TBC1D5, TBXA2R, TBXAS1, TC2N, TCP1, TGFB1, THBS1, TIMP1, TJAP1, TJP2, TKT,
TLN1, TM9SF4, TMBIM1, TMEM109, TMEM245, TMEM258, TMEM40, TMSB15A, TMSB15B, TMX1, TNIK, TNS1, TOMM70, TPM3, TPM4, TREML1, TRIP10, TRPC6, TSC1, TSC22D4, TST, TTR, TUBA4A, TUBB1, TUFM,
TXNL1, UBA7, UBASH3B, UBE2G1, UBE2K, UBE2V2, UBE4A, USP24, UTY, VAMP3, VAPB, VASP, VCL, VCP, VDAC1, VDAC2, VPS4B, VTN, VWF, WAS, WDR1, YARS1, YWHAB, YWHAE, YWHAG,
YWHAH, YWHAQ, YWHAZ, ZC3HAV1, ZDHHC8, ZNF185, ZW10, ZYX

Term: blood plasma
The fluid portion of the blood in which the particulate components are suspended.
Identifier: BTO:0000131
Parent terms: part of blood
Child terms with annotated genes: blood platelet (508)
